Tympanic Membrane Perforation
Rattus norvegicus, Rat Genome Database disease ontology annotations

A temporary or persistent opening in the eardrum (TYMPANIC MEMBRANE). Clinical signs depend on the size, location, and associated pathological condition.

Identifier: DOID:9004210
Synonyms: Eardrum Perforation; Tympanic Membrane Rupture
Parent terms: is a auditory system disease; is a Wounds and Injuries
Evidence codes: IEP expression pattern; IMP mutant phenotype; ISO sequence orthology

Genes annotated directly (5):
- Il6 (interleukin 6): IEP PMID:24012216
- Vegfa (vascular endothelial growth factor A): IEP PMID:24012216 | disease progression, IEP PMID:20015768
- Egf (epidermal growth factor): treatment, ISO PMID:1437205
- Fgf2 (fibroblast growth factor 2): IEP PMID:9840508 | disease progression, IEP PMID:20015768 | treatment, ISO PMID:12897558
- Fgfr1 (Fibroblast growth factor receptor 1): IMP PMID:21590482
